riboflavin synthase activity
Saccharomyces cerevisiae S288C, Gene Ontology annotations

Catalysis of the reaction: 2 6,7-dimethyl-8-(1-D-ribityl)lumazine + H+ = 5-amino-6-(D-ribitylamino)uracil + riboflavin.

Identifier: GO:0004746
Synonyms: vitamin B2 synthase activity
Parent terms: is a transferase activity, transferring alkyl or aryl (other than methyl) groups
Aspect: molecular function
Evidence codes: IBA biological aspect of ancestor; IDA direct assay; IEA electronic annotation; RCA reviewed computational analysis

Genes annotated directly (1):
- RIB5 (riboflavin synthase): enables, IDA PMID:7814407; IEA; IBA; RCA (part of flavin-containing compound biosynthetic process; occurs in cytosol; has input hydron; has input 6,7-dimethyl-8-(1-D-ribityl)lumazine(1-); has output 5-amino-6-(D-ribitylamino)uracil)
